# CHRM1/2/3 -> Vascular Motility

Organism: Homo sapiens
Source: Enrichr library Elsevier Pathway Collection
Set type: genes taking part in a curated pathway
Resource: http://www.transgene.ru/disease-pathways/

Genes (22):
CHRM1 PLCB1 RASGRP1 PPP1R14A MAP2K1 GNA11 MYLK CHRM3 CACNA1B ACTA2 RASGRF1 MAPK3 CALD1 MAPK1 ITPR1 NOS3 GNAI2 MYL9 CHRM2 RAF1 GNAQ MAP2K2
